mlh1
Homo sapiens, Harmonizome dataset GeneRIF Biological Term Annotations

mutL homolog 1. This gene was identified as a locus frequently mutated in hereditary nonpolyposis colon cancer (HNPCC). It is a human homolog of the E. coli DNA mismatch repair gene mutL, consistent with the characteristic alterations in microsatellite sequences (RER+phenotype) found in HNPCC. Alternative splicing results in multiple transcript variants encoding distinct isoforms. Additional transcript variants have been described, but their full-length natures have not been determined.[provided by RefSeq, Nov 2009] (NCBI Entrez Gene Database, 4292)

Set type: biological term
Association: gene-biological term associations from literature-supported statements describing functions of genes
Measurement: association by literature curation

Genes (50):
FHIT BRAF RASSF1 CDH1 LRRFIP2 CALB2 XPO1 BHLHE41 APC KRAS AXIN2 ARMCX2 CDX2 PIK3CA EPCAM RUNX3 ERCC6 MAFG TP53 BRIP1 MAGEA1 MKI67 MDK EXO1 CDKN2A
ESR1 ANXA10 MSH6 MUTYH MHS2 MSH2 ATMIN BHLHE40 PINK1 PTEN CACNA1G PMS2 IGF2 COL1A1 SIRT1 BLM AKT1 BRCA1 MLH1 MLH3 MEST MGMT GLI1 EP300 XRCC1
